CABIN1 (Homo sapiens): relations recorded in curated interaction databases

CABIN1 interacts with AMPH (BioGRID) [PMID 10931822]; AP1B1 (BioGRID) [PMID 10931822]; ASF1A (IntAct/BioGRID) [PMID 23602572, 24981860, 26496610, 28514442, 33961781, 34079125]; ASF1B (IntAct/BioGRID) [PMID 24981860, 28514442, 33961781]; BRCA1 (IntAct/BioGRID) [PMID 29656893]; CALD1 (BioGRID) [PMID 35271311]; CALM1 (BIND) [PMID 15902271]; CALM2 (BIND) [PMID 15902271]; CALM3 (BIND) [PMID 15902271]; CALML5 (BioGRID) [PMID 24981860]; CAMK4 (BIND/BioGRID) [PMID 15902271]; CAPZB (BioGRID) [PMID 35271311]; CDAN1 (BioGRID) [PMID 24981860]; CDIN1 (BioGRID) [PMID 24981860]; CDX1 (IntAct/BioGRID) [PMID 28514442, 33961781]; CSTA (BioGRID) [PMID 24981860]; CTTN (BioGRID) [PMID 35271311]; DNM1 (BioGRID) [PMID 10931822]; EAF1 (IntAct/BioGRID) [PMID 26186194, 28514442, 33961781]; ERCC4 (BioGRID) [PMID 33961781]; ESR2 (BioGRID) [PMID 29509190]; FABP5 (BioGRID) [PMID 24981860]; FHIP1B (IntAct) [PMID 34882091]; GRM1 (BioGRID) [PMID 19717561]; H1-1 (IntAct/BioGRID) [PMID 30021884].
CABIN1 interacts with H3-3A (BioGRID) [PMID 21047901, 22195966, 27217568, 33961781, 36089195]; H3-3B (BioGRID) [PMID 21047901, 22195966, 27217568, 33961781, 36089195]; H3C1 (IntAct/BioGRID) [PMID 24981860, 25281560, 33961781]; H3C10 (IntAct/BioGRID) [PMID 24981860, 25281560, 33961781]; H3C11 (IntAct/BioGRID) [PMID 24981860, 25281560, 33961781]; H3C12 (IntAct/BioGRID) [PMID 24981860, 25281560, 33961781]; H3C2 (IntAct/BioGRID) [PMID 24981860, 25281560, 33961781]; H3C3 (IntAct/BioGRID) [PMID 24981860, 25281560, 33961781]; H3C4 (IntAct/BioGRID) [PMID 24981860, 25281560, 33961781]; H3C6 (IntAct/BioGRID) [PMID 24981860, 25281560, 33961781]; H3C7 (IntAct/BioGRID) [PMID 24981860, 25281560, 33961781]; H3C8 (IntAct/BioGRID) [PMID 24981860, 25281560, 33961781]; H4C1 (BioGRID) [PMID 30804502]; H4C11 (BioGRID) [PMID 30804502]; H4C12 (BioGRID) [PMID 30804502]; H4C13 (BioGRID) [PMID 30804502]; H4C14 (BioGRID) [PMID 30804502]; H4C15 (BioGRID) [PMID 30804502]; H4C16 (BioGRID) [PMID 30804502]; H4C2 (BioGRID) [PMID 30804502]; H4C3 (BioGRID) [PMID 30804502]; H4C4 (BioGRID) [PMID 30804502]; H4C5 (BioGRID) [PMID 30804502]; H4C6 (BioGRID) [PMID 30804502]; H4C8 (BioGRID) [PMID 30804502].
CABIN1 interacts with H4C9 (BioGRID) [PMID 30804502]; HAT1 (BioGRID) [PMID 24981860]; HDAC1 (BioGRID) [PMID 10933397]; HDAC2 (BioGRID) [PMID 10933397]; HECW2 (BioGRID) [PMID 24163370]; HIRA (BioGRID) [PMID 21414300, 21807893, 22195966, 24981860, 27217568, 33961781]; HMGA1 (BioGRID) [PMID 33961781]; HNF1B (IntAct/BioGRID) [PMID 35140242]; HNF4A (IntAct/BioGRID) [PMID 35140242]; HNRNPCL2 (BioGRID) [PMID 33961781]; IFI6 (BioGRID) [PMID 33961781]; KIF14 (BioGRID) [PMID 31586073]; LCOR (IntAct) [PMID 35914814]; MCM2 (BioGRID) [PMID 24981860]; MEF2A (IntAct/BioGRID) [PMID 25609649]; MEF2B (BIND/IntAct/BioGRID) [PMID 10531067, 12700764, 23974956, 28514442, 33961781]; MEF2D (BIND/BioGRID) [PMID 10531067, 10933397, 15902271]; MYOD1 (IntAct/BioGRID) [PMID 35140242]; NASP (BioGRID) [PMID 24981860]; NFATC2 (BioGRID) [PMID 27637333]; PAX6 (IntAct/BioGRID) [PMID 35140242]; POLR2A (BioGRID) [PMID 22195966]; PPP3CA (BioGRID) [PMID 9655484]; PYHIN1 (IntAct/BioGRID) [PMID 25665578]; RBBP4 (BioGRID) [PMID 33961781].
CABIN1 interacts with RIF1 (BioGRID) [PMID 24981860]; S100A14 (BioGRID) [PMID 24981860]; SH3GL2 (BIND) [PMID 14737190]; SIN3A (BioGRID) [PMID 10933397]; SMARCA4 (BioGRID) [PMID 23602572]; SMARCB1 (BioGRID) [PMID 23602572]; SPRR1B (BioGRID) [PMID 24981860]; SUV39H1 (BioGRID) [PMID 17172641]; TCF7L2 (IntAct/BioGRID) [PMID 30833792]; TFAP4 (IntAct/BioGRID) [PMID 19505873, 28514442, 33961781]; TIPARP (BioGRID) [PMID 35439318]; TLK2 (IntAct/BioGRID) [PMID 24981860, 28514442, 33961781]; TOP3B (BioGRID) [PMID 35748872]; TP53BP1 (IntAct/BioGRID) [PMID 29656893]; UBN1 (BioGRID) [PMID 21807893, 22195966, 22401310, 23602572, 24981860, 27217568]; UBN2 (BioGRID) [PMID 24981860]; VIRMA (BioGRID) [PMID 29507755]; XAGE1A (IntAct/BioGRID) [PMID 28514442]; XAGE1B (IntAct/BioGRID) [PMID 28514442]; YWHAQ (BIND/IntAct/BioGRID) [PMID 15902271]; YY1 (IntAct/BioGRID) [PMID 35140242]; ZCCHC10 (BioGRID) [PMID 33961781].
CABIN1 is in a complex with CALM1 (CORUM) [PMID 15902271]; CALM2 (CORUM) [PMID 15902271]; CALM3 (CORUM) [PMID 15902271]; HIRA (CORUM) [PMID 27217568, 27939217]; OGT (CORUM) [PMID 27217568]; PHB1 (CORUM) [PMID 27939217]; UBN1 (CORUM) [PMID 27217568, 27939217]; YWHAQ (CORUM) [PMID 15902271].